Organism: Homo sapiens
Source: Orphanet rare diseases and associated genes

Associated genes (11):
- VPS13C (vacuolar protein sorting 13 homolog C): disease-causing germline mutation(s) (loss of function), PMID:26942284
- PODXL (podocalyxin like): disease-causing germline mutation(s) (loss of function), PMID:26864383
- SYNJ1 (synaptojanin 1): disease-causing germline mutation(s), PMID:23804577 PMID:23804563
- UCHL1 (ubiquitin C-terminal hydrolase L1): candidate gene tested, (not yet assessed)
- LRRK2 (leucine rich repeat kinase 2): candidate gene tested, (not yet assessed) PMID:22166458
- PRKN (parkin RBR E3 ubiquitin protein ligase): disease-causing germline mutation(s), PMID:22166458
- HTRA2 (HtrA serine peptidase 2): candidate gene tested, (not yet assessed) PMID:21701785
- PARK7 (Parkinsonism associated deglycase): disease-causing germline mutation(s), PMID:22166458
- DNAJC6 (DnaJ heat shock protein family (Hsp40) member C6): disease-causing germline mutation(s) (loss of function), PMID:26528954
- PINK1 (PTEN induced kinase 1): disease-causing germline mutation(s), PMID:22166458
- SNCA (synuclein alpha): candidate gene tested, (not yet assessed) PMID:17489854 PMID:18704525 PMID:20013014

Disease: Young-onset Parkinson disease
A rare parkinsonian disorder characterized by an age of onset between 21-45 years, rigidity, painful cramps followed by tremor, bradykinesia, dystonia, gait complaints and falls, and other non-motor symptoms. A slow disease progression and a more pronounced response to dopaminergic therapy are also observed in most forms of this disease.
Identifier: ORPHA:2828
Parent terms: is a Rare parkinsonian syndrome due to genetic neurodegenerative disease; is a Genetic primary orthostatic hypotension; is a Rare parkinsonian syndrome due to neurodegenerative disease; is a Primary orthostatic hypotension
